# abnormal nk cell physiology

Organism: Mus musculus (genes given as human orthologs)
Source: Harmonizome dataset MPO Gene-Phenotype Associations
Set type: phenotype
Association: gene-phenotype associations from phenotyping studies of knockout mice
Measurement: association by various assays depending on phenotype

Genes (92):
HLA-G ELF4 GADD45G FAS KLRK1 NCR1 RAG1 CD226 MYC TBX21 VAV1 GFI1 NPC2 HCST STAT5B IL12RB2 PRDX1 CD244 IL12A RNF19B IL15 CD247 STAT1 FCER1G SH2D1A
IRAK4 MYD88 IRF1 CXCR4 DTNBP1 FOXQ1 TAPBP STAT4 BLOC1S6 STX11 IL15RA FCGR2A CX3CR1 IFNG PRKDC TLR9 LAG3 S1PR5 INPP5D TICAM1 TAP2 IL18R1 ICOS BLOC1S3 ITGAL
RHBDD3 ETS1 RAB27A SH2D1B IL2 CD44 PLCG2 UNC13D NFKBID IL18 CARD11 IFNAR2 NFIL3 IFNGR1 CD28 FASLG STAT5A XPA FLT3 CEBPG PRF1 LCP2 TXNIP PTPRC IL2RG
FYN IFNAR1 IL12B MAP3K8 TYROBP LYST TLR3 GZMB RAG2 CLNK ATF2 IL21R LGMN HPS1 OCA2 TNFSF10 SLAMF7

Link: http://www.informatics.jax.org/searches/Phat.cgi?id=MP:0010766
